Gene list: regulation of cell-substrate adhesion
Species: Homo sapiens
Database: Harmonizome dataset GO Biological Process Annotations 2025
Description: Any process that modulates the frequency, rate or extent of cell-substrate adhesion. Cell-substrate adhesion is the attachment of a cell to the underlying substrate via adhesion molecules. (Gene Ontology, GO_0010810)
Link: http://amigo.geneontology.org/amigo/term/GO:0010810
Set type: biological process
Association: gene-biological process associations from curated gene annotations
Measurement: association by literature curation

Genes (47):
ABI3BP, AGR2, ALOX15, ARL2, ATXN3, CCDC80, CORO1C, CORO2B, CX3CL1, DMTN, ECM2, EMP2, FBLN2, FZD4, FZD7, GCNT2, HACD1, JAK2, LIMS1, MINK1, MYADM, NDNF, NF1, NOTCH1, NPNT,
PDGFB, PDPN, PGAP1, PIK3CB, PKHD1, PKP2, PLG, PPM1F, PTK2, PTPRU, RAC2, RELL2, RHOA, RNASE1, RSU1, SPOCK1, TBCD, THY1, TSC1, VIT, WASHC2C, WNT1
